response to glycoside
Rattus norvegicus, Gene Ontology annotations

Any process that results in a change in state or activity of a cell or an organism (in terms of movement, secretion, enzyme production, gene expression, etc.) as a result of a glycoside stimulus.

Identifier: GO:1903416
Parent terms: is a response to oxygen-containing compound
Child terms with annotated genes: response to glucoside (2)
Aspect: biological process
Evidence codes: IEA electronic annotation; IEP expression pattern; IMP mutant phenotype; ISO sequence orthology

Genes annotated directly (10):
- Chek2 (checkpoint kinase 2): involved in, IEP PMID:19801496
- Atp1a2 (ATPase Na+/K+ transporting subunit alpha 2): involved in, IMP (has input ouabain; occurs in cardiac muscle cell) PMID:17442282; IEA; ISO
- Abcb1a (ATP binding cassette subfamily B member 1A): involved in, IEP PMID:24680847
- Htr1a (5-hydroxytryptamine receptor 1A): involved in, IEP PMID:25817367; IEP PMID:26899441
- Atp1a1 (ATPase Na+/K+ transporting subunit alpha 1): involved in, ISO
- Grin2b (glutamate ionotropic receptor NMDA type subunit 2B): involved in, IEP PMID:19322657; IEA
- Abcb1b (ATP-binding cassette, sub-family B member 1B): involved in, IEP PMID:21590773
- Grin1 (glutamate ionotropic receptor NMDA type subunit 1): involved in, IEP PMID:19322657
- Grin2a (glutamate ionotropic receptor NMDA type subunit 2A): involved in, IEP PMID:19322657; IEA
- Calr (calreticulin): involved in, IEP PMID:28428881

Shown not to apply (1):
- Atp1a1 : involved in, ISO

Further genes annotated to more specific terms (2):
- Nfkb1 (nuclear factor kappa B subunit 1)
- Rad51 (RAD51 recombinase)
